Organism: Mus musculus
Source: Mouse Genome Informatics, Mammalian Phenotype annotations of single-gene genotypes

Genes whose perturbation gives this phenotype (1):
- Cebpb (CCAAT/enhancer binding protein beta): Cebpb<tm1Kish>/Cebpb<+> PMID:24885110

Further genes annotated to more specific terms (151):
Mybpc1, Stac3, Gmppa, Vapb, Agrn, Itgb1, Lncpint, Trp53, Mtm1, Tcap, Barx2, Myh3, Foxn1, Clp1, Dnajc5, Notch3, Rps6kb1, Slc6a6, Cacna2d2, Mdga2, Mtor, Clnk, Zfp106, Prmt7, Pik3ca,
Tgfa, Gab1, Pax7, Vps54, Magel2, Als2, Myh1, Eef1a2, Col13a1, Vegfa, Hat1, Meox2, Chchd10, Plaa, Wfikkn2, Fbn2, Hnrnpa1, Scyl1, Lep, Tcf15, Asnsd1, Ar, Tbx15, Capn3, Cacnb1,
Myh4, Mstn, Flnc, Slc6a8, Met, uns, Mir92b, Pus1, Mirc6, Synm, H6pd, Ndrg1, Hoxc10, Acta1, Cfap276, Trim55, Zbed6, Ttpa, Rrm2b, Eif2ak4, Inpp5k, Parl, Efemp1, Bub1b, Tardbp,
Ppargc1a, Pla2g6, Sec61a1, Insr, Vcp, Sgcg, Des, Mcoln1, Adgb, Ldb3, Lbx1, Morc2a, Slc2a4, Ski, Chat, 2310065F04Rik, Hoxb2, Nos1, Clcc1, Nmnat2, Inhbb, Cacna1s, Pcsk1, Dll1, Hrc,
Slc18a3, Six1, Tmem263, Asah1, Lmod3, Itga7, Ndnf, Col6a1, Dnm2, Srpk3, Ppard, Hspg2, Sod2, Lamc1, Naca, Nf1, Fst, Ryr1, Wasf1, Dnajb4, Ighmbp2, Eif3f, Dock1, Trdn, Traf2,
Selenon, Gaa, B4gat1, R3hdml, Stim1, Musk, Ttn, Tmem182, Polg, Adamts10, nad, cl, Wfikkn1, Scn4a, Myog, Tnnt1, Col6a3, Rb1, Col12a1, Pabpn1, Chrne, Inhba, Clcn1, Ercc1, Dmd,
Ubr1

Phenotype: abnormal skeletal muscle mass
anomaly in the physical bulk, or total amount of matter contained within skeletal muscle
Identifier: MP:0004817
Parent terms: is a abnormal skeletal muscle morphology
Child terms with annotated genes: increased skeletal muscle mass (24); decreased skeletal muscle mass (133); abnormal skeletal muscle size (95)
